Organism: Xenopus tropicalis
Source: Gene Ontology annotations
Aspect: biological process
Evidence codes: IBA biological aspect of ancestor

Genes annotated directly (1):
- tshz3 (teashirt zinc finger homeobox 3): involved in, IBA

GO term: regulation of respiratory gaseous exchange by nervous system process
A process carried out by the nervous system that is required for the proper control of respiratory gaseous exchange. This process occurs in the respiratory center of the brain in vertebrates.
Identifier: GO:0002087
Synonyms: neurological control of breathing; regulation of respiratory gaseous exchange by neurological system process
Parent terms: is a regulation of respiratory system process; is a nervous system process
